Organism: Gallus gallus
Source: Gene Ontology annotations
Aspect: biological process
Evidence codes: IEA electronic annotation

Genes annotated directly (1):
- ZFPM1 (zinc finger protein, FOG family member 1): involved in, IEA

GO term: tricuspid valve formation
The developmental process pertaining to the initial formation of the tricuspid valve from unspecified parts. This process begins with the specific processes that contribute to the appearance of the discrete structure and ends when the structural rudiment is recognizable.
Identifier: GO:0003195
Parent terms: is a atrioventricular valve formation; part of tricuspid valve morphogenesis
